Relations of Homo sapiens HOXC4 in MSigDB transcription factor motif sets, through Pathway Commons

HOXC4 has its expression controlled by AHR; AR; ATF3; ATP12A; CBFA2T2; CBFA2T3; CDX2; CEBPA; CEBPB; CEBPD; CREB1; CRX; CUX1; ELF1; ELF2; ETS1; ETS2; ETV7; FOXA1; FOXA2; FOXD1; FOXF2; FOXI1; FOXJ1; FOXJ2.
HOXC4 has its expression controlled by FOXL1; FOXM1; FOXO1; FOXO4; FOXQ1; GABPA; GABPB2; GATA1; GATA4; GATA6; GFI1; HLF; HMGA1; HNF1A; HNF4A; HOXA4; HOXA9; KAT2B; LEF1; LHX3; MAF; MAX; MAZ; MECOM; MEF2A.
HOXC4 has its expression controlled by MEIS1; MSX1; MTF1; MYC; MYOG; NF1; NFIL3; NKX2-1; NR3C1; NR6A1; NRF1; ONECUT1; PAX2; PAX3; PAX4; PGR; POU2F1; POU3F1; POU3F2; POU6F1; PRRX2; REPIN1; RFX1; RUNX1; SMAD3.
HOXC4 has its expression controlled by SOX5; SP1; SP3; SPI1; SREBF1; SRF; SRY; STAT1; STAT3; STAT5A; STAT6; TBP; TCF12; TEF; TFAP4; TLX2; TP53; VDR; VSX1; YY1; ZBTB18; ZEB1; ZHX2.